inorganic
Homo sapiens, Harmonizome dataset GeneRIF Biological Term Annotations

Set type: biological term
Association: gene-biological term associations from literature-supported statements describing functions of genes
Measurement: association by literature curation

Genes (34):
SLC2A1, NFU1, NOTCH2, PGM1, HMOX1, MKNK1, GSTO1, ALPP, ABCC1, GOT1L1, GSTP1, MIR223, AS3MT, ANKH, BLVRA, HK1, DCK, DGUOK, NME1, AQP9, LCK, NFE2L2, AKT1, CALCOCO1, MTHFR,
PARK7, MAPK1, SAMHD1, NADK2, NQO1, ALPL, FDPS, SLC22A12, PPA1
